microRNA set: sensory perception of touch (GO:0050975)
Species: Mus musculus
Database: miEAA, GO Annotations indirect mature

microRNAs (4):
- mmu-miR-568
- mmu-miR-3057-3p
- mmu-miR-188-3p
- mmu-miR-2183
